# STAT5A (signal transducer and activator of transcription 5A) (part 3 of 4)

Organism: Homo sapiens
Source: TFLink, small- and large-scale evidence

Targets, continued:
MRPL49, MRPL50, MRPL51, MRPL53, MRPL54, MRPL55, MRPL57, MRPL58, MRPL9, MRPS10, MRPS11, MRPS12, MRPS14, MRPS15, MRPS16, MRPS17, MRPS18A, MRPS18B, MRPS18C, MRPS2, MRPS21, MRPS23, MRPS24, MRPS25, MRPS26,
MRPS27, MRPS28, MRPS31, MRPS33, MRPS34, MRPS35, MRPS5, MRPS7, MRRF, MRS2, MRTFA, MRTFB, MRTO4, MS4A1, MS4A14, MS4A15, MS4A18, MS4A2, MS4A3, MS4A4A, MS4A6A, MS4A6E, MS4A7, MSANTD1, MSANTD3,
MSANTD4, MSC, MSGN1, MSH2, MSH3, MSH4, MSH5, MSH6, MSI2, MSL1, MSL2, MSL3, MSMO1, MSMP, MSR1, MSRA, MSRB1, MSRB2, MST1, MSX2, MT-ATP6, MT-ATP8, MT-CO1, MT-CO3, MT-CYB,
MT-ND1, MT-ND4, MT-ND5, MT-ND6, MT1A, MT1H, MT1M, MT1X, MT2A, MTA1, MTA2, MTA3, MTAP, MTARC1, MTARC2, MTBP, MTCH1, MTCH2, MTCL1, MTCL2, MTCL3, MTDH, MTERF1, MTERF3, MTERF4,
MTF1, MTF2, MTFMT, MTFP1, MTFR1, MTFR1L, MTFR2, MTG1, MTG2, MTHFD1, MTHFD1L, MTHFD2, MTHFD2L, MTHFR, MTHFS, MTIF2, MTIF3, MTLN, MTM1, MTMR10, MTMR11, MTMR12, MTMR14, MTMR2, MTMR3,
MTMR4, MTMR7, MTMR9, MTNAP1, MTO1, MTOR, MTPAP, MTPN, MTR, MTRES1, MTREX, MTRF1, MTRF1L, MTRFR, MTRNR2L1, MTRNR2L6, MTRNR2L7, MTRR, MTSS1, MTSS2, MTTP, MTURN, MTUS1, MTX1, MTX2,
MUC1, MUC12, MUC19, MUC20, MUC5B, MUC6, MUCL1, MUL1, MUS81, MUTYH, MVB12A, MVB12B, MVD, MVK, MVP, MX1, MX2, MXD1, MXD3, MXI1, MXRA7, MXRA8, MYADM, MYADML2, MYB,
MYBBP1A, MYBL1, MYBPC1, MYBPC2, MYBPH, MYBPHL, MYC, MYCBP2, MYCBPAP, MYCL, MYD88, MYEOV, MYF5, MYG1, MYH10, MYH11, MYH13, MYH14, MYH7B, MYH9, MYL11, MYL12A, MYL12B, MYL3, MYL4,
MYL5, MYL6, MYL6B, MYL7, MYLIP, MYLK, MYLK3, MYLK4, MYMK, MYNN, MYO10, MYO15B, MYO18A, MYO18B, MYO19, MYO1A, MYO1B, MYO1C, MYO1D, MYO1E, MYO1F, MYO1G, MYO1H, MYO3B, MYO5A,
MYO5B, MYO5C, MYO6, MYO7B, MYO9A, MYO9B, MYOCOS, MYOF, MYOM1, MYOM2, MYORG, MYOZ3, MYPOP, MZF1, MZT2A, MZT2B, N4BP1, N4BP2, N4BP2L1, N4BP2L2, N4BP3, NAA15, NAA16, NAA20, NAA25,
NAA30, NAA35, NAA38, NAA40, NAA50, NAA60, NAA80, NAAA, NAALADL1, NAALADL2, NAB1, NABP1, NABP2, NACA, NACC1, NACC2, NADK, NADK2, NADSYN1, NAE1, NAF1, NAGA, NAGK, NAGLU, NAGPA,
NAGS, NAIF1, NALCN, NALF2, NAMPT, NANOS1, NANOS2, NANP, NANS, NAP1L1, NAP1L2, NAP1L4, NAP1L5, NAPA, NAPEPLD, NAPG, NAPRT, NAPSA, NARF, NARS1, NARS2, NASP, NAT1, NAT10, NAT14,
NAT9, NAV2, NAV3, NAXD, NAXE, NBAS, NBEA, NBEAL1, NBN, NBPF1, NBPF11, NBR1, NCAM1, NCAM2, NCAN, NCAPD2, NCAPD3, NCAPG, NCAPG2, NCAPH, NCAPH2, NCBP1, NCBP2, NCBP2AS2, NCBP2L,
NCBP3, NCDN, NCEH1, NCF2, NCF4, NCK1, NCK2, NCKAP1, NCKAP1L, NCKAP5, NCKAP5L, NCKIPSD, NCLN, NCMAP, NCOA1, NCOA2, NCOA3, NCOA4, NCOA5, NCOA6, NCOA7, NCOR1, NCOR2, NCR1, NCR2,
NCR3, NCS1, NCSTN, NDC1, NDE1, NDEL1, NDFIP2, NDOR1, NDRG1, NDRG2, NDRG3, NDRG4, NDST1, NDST2, NDST3, NDUFA11, NDUFA12, NDUFA13, NDUFA2, NDUFA3, NDUFA5, NDUFA6, NDUFA7, NDUFA8, NDUFAB1,
NDUFAF1, NDUFAF2, NDUFAF3, NDUFAF4, NDUFAF5, NDUFAF6, NDUFAF7, NDUFAF8, NDUFB1, NDUFB10, NDUFB2, NDUFB3, NDUFB4, NDUFB5, NDUFB6, NDUFB7, NDUFB8, NDUFB9, NDUFC1, NDUFC2, NDUFC2-KCTD14, NDUFS1, NDUFS2, NDUFS3, NDUFS4,
NDUFS5, NDUFS6, NDUFS7, NDUFS8, NDUFV1, NDUFV2, NDUFV3, NEB, NEBL, NECAB2, NECAB3, NECAP1, NECAP2, NECTIN1, NECTIN2, NECTIN3, NEDD4, NEDD4L, NEDD8, NEDD8-MDP1, NEDD9, NEFH, NEFM, NEGR1, NEIL1,
NEIL2, NEIL3, NEK1, NEK11, NEK2, NEK3, NEK4, NEK5, NEK6, NEK7, NEK8, NEK9, NELFA, NELFB, NELFCD, NELFE, NELL1, NEMF, NEMP1, NEMP2, NEO1, NES, NETO2, NEU1, NEU2,
NEU3, NEURL2, NEURL3, NEURL4, NEUROD2, NEUROG3, NEXN, NF1, NF2, NFASC, NFAT5, NFATC1, NFATC2, NFATC2IP, NFATC3, NFE2, NFE2L1, NFE2L2, NFE2L3, NFIA, NFIB, NFIC, NFIL3, NFIX, NFKB1,
NFKB2, NFKBIA, NFKBIB, NFKBID, NFKBIE, NFKBIL1, NFKBIZ, NFRKB, NFS1, NFU1, NFX1, NFXL1, NFYA, NFYB, NFYC, NGB, NGDN, NGF, NGFR, NGLY1, NGRN, NHEJ1, NHERF1, NHLRC1, NHLRC2,
NHLRC3, NHLRC4, NHP2, NHSL1, NIBAN1, NIBAN2, NIBAN3, NICN1, NID1, NID2, NIF3L1, NIFK, NIN, NINJ1, NINJ2, NINL, NIP7, NIPA2, NIPAL1, NIPAL2, NIPAL3, NIPBL, NIPSNAP1, NIPSNAP2, NIPSNAP3A,
NISCH, NIT1, NKAIN1, NKAIN4, NKAP, NKAPD1, NKAPL, NKD1, NKG7, NKIRAS1, NKIRAS2, NKPD1, NKRF, NKTR, NKX3-2, NKX6-3, NLE1, NLGN2, NLGN3, NLGN4Y, NLK, NLRC3, NLRC5, NLRP1, NLRP12,
NLRP2, NLRP3, NLRP4, NLRP5, NLRP6, NLRX1, NMD3, NME1, NME2, NME3, NME4, NME6, NME7, NME8, NMNAT1, NMNAT2, NMNAT3, NMRAL1, NMRK1, NMRK2, NMT1, NMT2, NMUR1, NNAT, NNMT,
NNT, NOA1, NOB1, NOC2L, NOC3L, NOC4L, NOCT, NOD2, NOL10, NOL11, NOL12, NOL3, NOL4, NOL4L, NOL7, NOL8, NOL9, NOLC1, NOM1, NONO, NOP10, NOP14, NOP16, NOP2, NOP53,
NOP56, NOP58, NOP9, NOS2, NOS3, NOSIP, NOSTRIN, NOTCH1, NOTCH4, NOTUM, NOX5, NOXA1, NOXO1, NPAS1, NPAS2, NPAT, NPB, NPBWR1, NPBWR2, NPC1, NPC2, NPDC1, NPEPL1, NPEPPS, NPFF,
NPHP1, NPHP3, NPHP4, NPHS1, NPIPB2, NPL, NPLOC4, NPM1, NPM2, NPM3, NPR1, NPR3, NPRL2, NPRL3, NPTN, NPTX2, NPW, NPY5R, NQO1, NQO2, NR1D2, NR1H2, NR1H3, NR1H4, NR1I2,
NR2C1, NR2C2, NR2C2AP, NR2E3, NR2F1, NR2F6, NR3C1, NR3C2, NR4A1, NR4A2, NR4A3, NR6A1, NRAP, NRAS, NRBF2, NRBP1, NRBP2, NRCAM, NRDC, NRDE2, NREP, NRF1, NRG1, NRG4, NRIP1,
NRIP2, NRIP3, NRL, NRM, NRN1, NRP2, NRROS, NRSN2, NRXN1, NRXN2, NSA2, NSD1, NSD2, NSD3, NSDHL, NSFL1C, NSG2, NSL1, NSMAF, NSMCE1, NSMCE2, NSMCE3, NSMCE4A, NSMF, NSRP1,
NSUN2, NSUN3, NSUN4, NSUN5, NSUN6, NT5C, NT5C2, NT5C3A, NT5C3B, NT5DC2, NT5DC3, NT5DC4, NT5M, NTAN1, NTAQ1, NTF3, NTF4, NTHL1, NTMT1, NTN1, NTN3, NTNG2, NTPCR, NTRK1, NTRK2,
NTS, NTSR1, NUB1, NUBP1, NUBPL, NUCB1, NUCB2, NUCKS1, NUCLEOLIN, NUDC, NUDCD1, NUDCD2, NUDCD3, NUDT1, NUDT13, NUDT14, NUDT15, NUDT16, NUDT16L1, NUDT17, NUDT18, NUDT19, NUDT2, NUDT21, NUDT22,
NUDT3, NUDT4, NUDT4B, NUDT5, NUDT6, NUDT7, NUDT9, NUF2, NUFIP2, NUGGC, NUMA1, NUMB, NUMBL, NUP107, NUP133, NUP153, NUP155, NUP160, NUP188, NUP205, NUP210, NUP214, NUP37, NUP42, NUP43,
NUP50, NUP54, NUP58, NUP62, NUP85, NUP88, NUP93, NUP98, NUPR1, NUS1, NUSAP1, NUTF2, NUTM1, NVL, NXF1, NXNL1, NXPE1, NXPE3, NXPH3, NXT1, NXT2, NYAP1, OARD1, OAS1, OAS2,
OASL, OAT, OAZ1, OAZ2, OAZ3, OBSCN, OBSL1, OCC1, OCEL1, OCIAD1, OCIAD2, OCLN, OCM2, OCSTAMP, ODAD1, ODAD3, ODAD4, ODAM, ODC1, ODF2, ODF2L, ODR4, OFD1, OGA, OGDH,
OGDHL, OGFOD1, OGFOD2, OGFOD3, OGFRL1, OGG1, OGN, OGT, OIP5, OIT3, OLA1, OLFM2, OLFML2A, OLFML2B, OLFML3, OLIG1, OMA1, OMD, ONECUT3, OOEP, OOSP2, OPA1, OPA3, OPCML, OPLAH,
OPN1LW, OPN3, OPRM1, OPTN, OR10A5, OR10AD1, OR10G3, OR11H6, OR13A1, OR1J4, OR2AT4, OR2G2, OR2I1, OR2M4, OR2M5, OR2T1, OR2V2, OR2W3, OR4A16, OR4D9, OR4F15, OR51A4, OR51E1, OR51I1, OR52B2,
OR52B6, OR52E4, OR56A4, OR56A5, OR5A1, OR5A2, OR5B12, OR5B17, OR5H14, OR5M9, OR5T1, OR6A2, OR6C4, OR6J1, OR7C2, OR7G1, OR8J3, ORAI1, ORAI3, ORC2, ORC3, ORC4, ORC5, ORC6, ORMDL1,
ORMDL2, ORMDL3, OS9, OSBP, OSBP2, OSBPL11, OSBPL1A, OSBPL2, OSBPL3, OSBPL5, OSBPL7, OSBPL8, OSBPL9, OSCAR, OSCP1, OSER1, OSGEP, OSGEPL1, OSGIN1, OSGIN2, OSM, OSMR, OSR2, OST4, OSTF1,
OSTM1, OTOF, OTOG, OTOP2, OTOS, OTUB1, OTUB2, OTUD1, OTUD3, OTUD4, OTUD5, OTUD6B, OTUD7A, OTUD7B, OTULIN, OTX1, OTX2, OVGP1, OVOL1, OVOL2, OVOL3, OXA1L, OXCT1, OXER1, OXNAD1,
OXR1, OXSM, OXSR1, P2RX1, P2RX4, P2RX5, P2RX6, P2RY1, P2RY11, P2RY12, P2RY14, P2RY6, P2RY8, P3H1, P3H2, P3H3, P3H4, P4HA1, P4HA2, P4HA3, P4HB, P4HTM, PA2G4, PAAF1, PAAT,
PABIR1, PABIR2, PABPC1, PABPC1L, PABPC4, PABPN1, PACC1, PACS1, PACS2, PACSIN2, PACSIN3, PADI2, PADI4, PAEP, PAF1, PAFAH1B1, PAFAH1B2, PAFAH1B3, PAFAH2, PAGE1, PAGE3, PAGE4, PAGR1, PAH, PAICS,
PAIP1, PAIP2, PAIP2B, PAK1, PAK1IP1, PAK2, PAK3, PAK4, PAK5, PALB2, PALLD, PALM, PALM2AKAP2, PALM3, PALMD, PALS1, PAM, PAM16, PAMR1, PAN2, PAN3, PANK1, PANK2, PANK3, PANK4,
PANO1, PANX1, PANX3, PAOX, PAPLN, PAPOLA, PAPOLG, PAPPA, PAQR3, PAQR4, PAQR5, PAQR7, PAQR8, PARD6A, PARD6B, PARD6G, PARG, PARK7, PARL, PARN, PARP1, PARP10, PARP12, PARP14, PARP15,
PARP16, PARP2, PARP3, PARP6, PARP8, PARP9, PARPBP, PARS2, PARVB, PARVG, PASK, PATJ, PATL2, PATZ1, PAWR, PAX3, PAX5, PAX6, PAX8, PAXBP1, PAXIP1, PAXX, PBDC1, PBK, PBLD,
PBRM1, PBX1, PBX2, PBX3, PBX4, PBXIP1, PCARE, PCBD1, PCBD2, PCBP1, PCBP2, PCBP3, PCBP4, PCCA, PCCB, PCDH1, PCDH11X, PCDH12, PCDH18, PCDH7, PCDH9, PCDHAC2, PCDHB16, PCDHB3, PCDHGA10,
PCDHGA11, PCDHGB1, PCDHGB2, PCDHGC3, PCDHGC5, PCED1A, PCED1B, PCF11, PCGF1, PCGF3, PCGF5, PCGF6, PCID2, PCIF1, PCK1, PCK2, PCLAF, PCLO, PCM1, PCMT1, PCMTD1, PCNA, PCNT, PCNX2, PCNX3,
PCNX4, PCOLCE, PCOLCE2, PCSK1, PCSK4, PCSK5, PCSK6, PCSK7, PCSK9, PCYOX1L, PCYT1A, PCYT2, PDAP1, PDCD1, PDCD10, PDCD11, PDCD1LG2, PDCD2, PDCD2L, PDCD4, PDCD5, PDCD6, PDCD6IP, PDCD7, PDCL,
PDCL3, PDE11A, PDE12, PDE1B, PDE1C, PDE2A, PDE3B, PDE4A, PDE4B, PDE4C, PDE4D, PDE6B, PDE6D, PDE7A, PDE7B, PDE8A, PDF, PDGFA, PDGFD, PDGFRA, PDGFRB, PDGFRL, PDHA1, PDHB, PDHX,
PDIA4, PDIA5, PDIA6, PDIK1L, PDK1, PDK2, PDK3, PDK4, PDLIM1, PDLIM2, PDLIM4, PDLIM5, PDLIM7, PDP1, PDP2, PDPK1, PDPN, PDPR, PDRG1, PDSS1, PDSS2, PDX1, PDXK, PDXP, PDZD11,
PDZD2, PDZD7, PDZD8, PDZD9, PDZK1IP1, PDZRN3, PEA15, PEAK1, PEAK3, PEAR1, PECAM1, PECR, PEDS1, PEDS1-UBE2V1, PEG3, PELI3, PELO, PELP1, PEMT, PEPD, PER1, PER2, PER3, PES1, PET117,
PEX1, PEX10, PEX11A, PEX11B, PEX11G, PEX12, PEX13, PEX14, PEX16, PEX2, PEX26, PEX3, PEX39, PEX5, PEX6, PFAS, PFDN1, PFDN2, PFDN4, PFDN6, PFKFB3, PFKFB4, PFKL, PFKM, PFKP,
PFN1, PFN2, PFN4, PGAM1, PGAM2, PGAM5, PGAP1, PGAP2, PGAP3, PGAP4, PGAP6, PGBD2, PGBD3, PGBD4, PGBD5, PGBDF, PGD, PGF, PGGHG, PGGT1B, PGK1, PGLS, PGLYRP2, PGM1, PGM2,
PGM2L1, PGM3, PGP, PGPEP1, PGPEP1L, PGRMC1, PGRMC2, PGS1, PHACTR1, PHACTR3, PHACTR4, PHAF1, PHAX, PHB2, PHC1, PHC2, PHC3, PHF1, PHF10, PHF11, PHF12, PHF13, PHF14, PHF19, PHF20,
PHF20L1, PHF21A, PHF21B, PHF23, PHF24, PHF3, PHF5A, PHF7, PHF8, PHIP, PHKA2, PHKB, PHKG1, PHKG2, PHLDA1, PHLDA2, PHLDA3, PHLDB1, PHLDB2, PHLDB3, PHLPP1, PHOSPHO1, PHOSPHO2, PHPT1, PHRF1,
PHTF1, PHTF2, PHYH, PHYHD1, PHYHIP, PHYKPL, PI16, PI4K2A, PI4KA, PI4KB, PIAS1, PIAS2, PIAS3, PIAS4, PIBF1, PICALM, PICK1, PIDD1, PIERCE1, PIERCE2, PIEZO1, PIEZO2, PIF1, PIGB, PIGBOS1,
PIGF, PIGG, PIGH, PIGK, PIGL, PIGN, PIGO, PIGP, PIGQ, PIGR, PIGS, PIGT, PIGU, PIGV, PIGW, PIGX, PIGZ, PIH1D1, PIH1D2, PIK3AP1, PIK3C2A, PIK3C2B, PIK3C3, PIK3CA, PIK3CB,
PIK3CD, PIK3CG, PIK3IP1, PIK3R1, PIK3R2, PIK3R3, PIK3R4, PIK3R5, PIK3R6, PIKFYVE, PILRA, PIM1, PIM2, PIM3, PIMREG, PIN1, PINK1, PINLYP, PINX1, PIP4K2A, PIP4K2B, PIP4K2C, PIP4P1, PIP4P2, PIP5K1A,
PIP5K1C, PIP5KL1, PIPOX, PIR, PISD, PITHD1, PITPNA, PITPNB, PITPNC1, PITPNM1, PITPNM2, PITRM1, PITX1, PITX2, PITX3, PIWIL1, PIWIL2, PIWIL4, PJA1, PJA2, PJVK, PKD1, PKD1L2, PKD1L3, PKD2,
PKD2L2, PKDCC, PKIB, PKLR, PKM, PKMYT1, PKN1, PKN2, PKN3, PKNOX1, PKP2, PKP4, PLA2G12A, PLA2G15, PLA2G1B, PLA2G2C, PLA2G2D, PLA2G4B, PLA2G4C, PLA2G4D, PLA2G6, PLAA, PLAAT3, PLAAT5, PLAC8,
PLAC9, PLAG1, PLAGL1, PLAGL2, PLAT, PLAU, PLAUR, PLB1, PLCB1, PLCB2, PLCB3, PLCD1, PLCD3, PLCD4, PLCG1, PLCG2, PLCH1, PLCH2, PLCL2, PLCXD1, PLCXD2, PLD1, PLD2, PLD3, PLD6,
PLEC, PLEK, PLEKHA1, PLEKHA2, PLEKHA3, PLEKHA4, PLEKHA6, PLEKHA7, PLEKHA8, PLEKHB1, PLEKHB2, PLEKHF1, PLEKHF2, PLEKHG1, PLEKHG2, PLEKHG3, PLEKHG4, PLEKHG4B, PLEKHG5, PLEKHG6, PLEKHH1, PLEKHH2, PLEKHH3, PLEKHJ1, PLEKHM1,
PLEKHM3, PLEKHN1, PLG, PLGRKT, PLIN1, PLIN2, PLIN3, PLK1, PLK2, PLK3, PLK4, PLOD1, PLOD2, PLOD3, PLP1, PLP2, PLPBP, PLPP1, PLPP2, PLPP4, PLPP5, PLPP6, PLPPR2, PLPPR3, PLRG1,
PLS1, PLSCR1, PLSCR2, PLSCR3, PLTP, PLVAP, PLXDC1, PLXDC2, PLXNA2, PLXNB1, PLXNB2, PLXNB3, PLXNC1, PLXND1, PM20D1, PMAIP1, PMCH, PMEL, PMEPA1, PMFBP1, PML, PMM1, PMM2, PMPCA, PMPCB,
PMS1, PMS2, PMVK, PNCK, PNISR, PNKD, PNKP, PNLIPRP1, PNMA3, PNMA8C, PNMT, PNN, PNO1, PNOC, PNPLA2, PNPLA3, PNPLA6, PNPLA7, PNPLA8, PNPO, PNPT1, PNRC1, PNRC2, POC1A, POC1B,
POC1B-GALNT4, POC5, PODNL1, PODXL, POFUT1, POFUT2, POFUT3, POFUT4, POGLUT1, POGLUT2, POGLUT3, POGZ, POLA1, POLA2, POLB, POLD1, POLD2, POLD3, POLD4, POLDIP2, POLDIP3, POLE, POLE2, POLE3, POLE4,
POLG, POLG2, POLH, POLI, POLK, POLL, POLM, POLQ, POLR1A, POLR1B, POLR1C, POLR1D, POLR1E, POLR1F, POLR1G, POLR1H, POLR2A, POLR2B, POLR2C, POLR2D, POLR2E, POLR2F, POLR2G, POLR2H, POLR2I,
POLR2J, POLR2J3, POLR2K, POLR2L, POLR2M, POLR3A, POLR3B, POLR3C, POLR3D, POLR3E, POLR3F, POLR3G, POLR3GL, POLR3H, POLR3K, POLRMT, POM121, POM121C, POMGNT1, POMGNT2, POMK, POMP, POMT1, POMT2, PON1,
POP1, POP4, POP5, POP7, POPDC1, POPDC2, POPDC3, POR, POSTN, POT1, POU2AF1, POU2F1, POU2F2, POU2F3, POU3F2, POU4F1, POU4F3, POU5F2, POU6F1, POU6F2, PPA1, PPA2, PPAN, PPARD, PPARG,
PPARGC1A, PPARGC1B, PPAT, PPCDC, PPDPF, PPDPFL, PPEF1, PPFIA1, PPFIA2, PPFIA3, PPFIA4, PPFIBP1, PPFIBP2, PPHLN1, PPIA, PPIB, PPID, PPIE, PPIF, PPIH, PPIL2, PPIL3, PPIL4, PPIL6, PPIP5K2,
PPM1A, PPM1B, PPM1D, PPM1F, PPM1G, PPM1H, PPM1J, PPM1K, PPM1L, PPM1M, PPM1N, PPME1, PPOX, PPP1CA, PPP1CB, PPP1CC, PPP1R10, PPP1R11, PPP1R12A, PPP1R12C, PPP1R13B, PPP1R13L, PPP1R14B, PPP1R14C, PPP1R15A,
PPP1R15B, PPP1R16A, PPP1R16B, PPP1R17, PPP1R18, PPP1R1A, PPP1R1C, PPP1R2, PPP1R21, PPP1R2B, PPP1R35, PPP1R36, PPP1R37, PPP1R3A, PPP1R3B, PPP1R3D, PPP1R3E, PPP1R3F, PPP1R42, PPP1R7, PPP1R8, PPP1R9B, PPP2CA, PPP2CB, PPP2R1A,
PPP2R1B, PPP2R2A, PPP2R2B, PPP2R2C, PPP2R2D, PPP2R3B, PPP2R3C, PPP2R5A, PPP2R5B, PPP2R5C, PPP2R5D, PPP2R5E, PPP3CA, PPP3CB, PPP3CC, PPP3R1, PPP4C, PPP4R1, PPP4R3A, PPP4R3B, PPP4R4, PPP5C, PPP5D1P, PPP6C, PPP6R1,
PPP6R2, PPP6R3, PPRC1, PPT1, PPTC7, PPWD1, PQBP1, PRADC1, PRAF2, PRAM1, PRAME, PRAMEF20, PRAP1, PRC1, PRCC, PRCD, PRCP, PRDM1, PRDM10, PRDM11, PRDM12, PRDM13, PRDM15, PRDM2, PRDM4,
PRDM5, PRDM6, PRDM8, PRDX1, PRDX2, PRDX3, PRDX4, PRDX5, PRDX6, PREB, PRELID1, PRELID2, PRELID3A, PRELID3B, PREPL, PREX1, PRF1, PRG3, PRICKLE1, PRICKLE4, PRIM1, PRIM2, PRIMPOL, PRKAA1, PRKAB1,
PRKAB2, PRKACA, PRKACB, PRKAG1, PRKAG2, PRKAG3, PRKAR1A, PRKAR1B, PRKAR2B, PRKCB, PRKCD, PRKCE, PRKCG, PRKCH, PRKCI, PRKCQ, PRKCSH, PRKCZ, PRKD1, PRKD2, PRKD3, PRKDC, PRKRA, PRKRIP1, PRLH,
PRLR, PRMT1, PRMT2, PRMT2IP, PRMT3, PRMT5, PRMT6, PRMT7, PRMT9, PRND, PRNP, PRNT, PROC, PROCA1, PROCR, PROK2, PROKR1, PROM1, PRORP, PROS1, PROSER1, PROSER2, PROSER3, PROZ, PRP4K,
PRPF18, PRPF19, PRPF3, PRPF31, PRPF38A, PRPF38B, PRPF39, PRPF4, PRPF40A, PRPF40B, PRPF6, PRPF8, PRPH, PRPS2, PRPSAP1, PRPSAP2, PRR11, PRR12, PRR13, PRR14, PRR14L, PRR15, PRR19, PRR23B, PRR29,
PRR3, PRR32, PRR33, PRR34, PRR35, PRR4, PRR5, PRR5-ARHGAP8, PRR5L, PRR7, PRRC1, PRRC2A, PRRC2B, PRRC2C, PRRG2, PRRG4, PRRT2, PRRT3, PRRT4, PRSS16, PRSS21, PRSS22, PRSS27, PRSS36, PRSS38,
PRSS50, PRSS51, PRSS54, PRSS57, PRTFDC1, PRTG, PRTN3, PRUNE1, PRUNE2, PRX, PRXL2B, PRXL2C, PSAP, PSAT1, PSCA, PSD, PSD2, PSD3, PSD4, PSEN1, PSEN2, PSENEN, PSG11, PSG4, PSG5,
PSG6, PSG7, PSG8, PSIP1, PSKH1, PSKH2, PSMA1, PSMA2, PSMA4, PSMA5, PSMA6, PSMA7, PSMA8, PSMB1, PSMB10, PSMB2, PSMB3, PSMB4, PSMB5, PSMB6, PSMB7, PSMB8, PSMB9, PSMC1, PSMC2,
PSMC3, PSMC3IP, PSMC4, PSMC5, PSMC6, PSMD1, PSMD10, PSMD11, PSMD12, PSMD13, PSMD14, PSMD2, PSMD3, PSMD4, PSMD5, PSMD6, PSMD7, PSMD8, PSMD9, PSME2, PSME3, PSME3IP1, PSME4, PSMF1, PSMG1,
PSMG2, PSMG3, PSMG4, PSORS1C1, PSPC1, PSPH, PSRC1, PSTK, PSTPIP1, PTBP1, PTBP3, PTCD1, PTCD2, PTCD3, PTCH1, PTCH2, PTDSS1, PTDSS2, PTEN, PTER, PTGDR, PTGER4, PTGES2, PTGES3, PTGES3L,
PTGFR, PTGIR, PTGR2, PTGR3, PTH1R, PTHLH, PTK2, PTK2B, PTK6, PTK7, PTMA, PTMS, PTN, PTOV1, PTP4A1, PTP4A2, PTP4A3, PTPA, PTPDC1, PTPN11, PTPN12, PTPN13, PTPN18, PTPN2, PTPN20,
PTPN22, PTPN23, PTPN4, PTPN6, PTPN7, PTPN9, PTPRA, PTPRC, PTPRD, PTPRE, PTPRF, PTPRG, PTPRH, PTPRJ, PTPRK, PTPRN, PTPRO, PTPRR, PTPRS, PTPRT, PTPRU, PTRH1, PTRH2, PTRHD1, PTS,
PTTG1, PTTG1IP, PTTG2, PUF60, PUM1, PUM2, PUM3, PURA, PURB, PURG, PUS10, PUS3, PUS7, PUS7L, PUSL1, PVALB, PVALEF, PVR, PWP1, PWWP2A, PWWP3A, PXDN, PXDNL, PXK, PXMP2,
PXMP4, PXN, PXT1, PXYLP1, PYCARD, PYCR1, PYCR2, PYCR3, PYDC1, PYGB, PYGM, PYM1, PYROXD1, PYURF, QARS1, QKI, QNG1, QPCT, QPCTL, QPRT, QRICH1, QRICH2, QSER1, QSOX1, QTGAL,
QTMAN, QTRT1, QTRT2, R3HCC1, R3HCC1L, R3HDM1, R3HDM2, R3HDM4, R3HDML, RAB10, RAB11A, RAB11B, RAB11FIP1, RAB11FIP2, RAB11FIP3, RAB11FIP5, RAB14, RAB17, RAB18, RAB1A, RAB1B, RAB20, RAB21, RAB22A, RAB23,
RAB24, RAB25, RAB26, RAB27A, RAB27B, RAB28, RAB29, RAB2A, RAB2B, RAB30, RAB33A, RAB33B, RAB36, RAB37, RAB39A, RAB3A, RAB3C, RAB3D, RAB3GAP1, RAB3GAP2, RAB3IL1, RAB40A, RAB40C, RAB42, RAB43,
RAB44, RAB4B, RAB5A, RAB5B, RAB5C, RAB5IF, RAB6A, RAB7A, RAB7B, RAB8A, RAB8B, RABAC1, RABEP1, RABEP2, RABEPK, RABGAP1L, RABGEF1, RABGGTA, RABGGTB, RABIF, RABL3, RABL6, RAC1, RAC2, RAC3,
RACGAP1, RACK1, RAD1, RAD17, RAD18, RAD21, RAD23A, RAD23B, RAD50, RAD51, RAD51AP1, RAD51B, RAD51C, RAD51D, RAD52, RAD54B, RAD54L, RAD9A, RAD9B, RADIL, RAE1, RAET1E, RAET1L, RAF1, RAG1,
RAI1, RALA, RALB, RALBP1, RALGAPA1, RALGAPA2, RALGAPB, RALGDS, RALGPS1, RALY, RAMAC, RAMP1, RAN, RANBP1, RANBP10, RANBP17, RANBP2, RANBP3, RANBP6, RANBP9, RANGAP1, RANGRF, RAP1A, RAP1B, RAP1GAP,
RAP1GAP2, RAP1GDS1, RAP2A, RAP2B, RAP2C, RAPGEF1, RAPGEF2, RAPGEF3, RAPGEF5, RAPGEF6, RAPGEFL1, RAPH1, RARA, RARG, RARRES1, RARS1, RARS2, RASA1, RASA2, RASA3, RASAL1, RASAL2, RASD1, RASD2, RASGEF1A,
RASGEF1B, RASGEF1C, RASGRF1, RASGRF2, RASGRP1, RASGRP2, RASGRP3, RASGRP4, RASIP1, RASL10A, RASL11A, RASL12, RASSF1, RASSF2, RASSF3, RASSF4, RASSF5, RASSF7, RASSF8, RASSF9, RAVER1, RAVER2, RB1, RB1CC1, RBAK,
RBAK-RBAKDN, RBBP4, RBBP5, RBBP6, RBBP7, RBBP8, RBBP9, RBCK1, RBFA, RBFOX1, RBFOX2, RBFOX3, RBIS, RBKS, RBL1, RBL2, RBM10, RBM12B, RBM14, RBM15, RBM15B, RBM17, RBM18, RBM20, RBM22,
RBM23, RBM25, RBM26, RBM27, RBM28, RBM3, RBM33, RBM34, RBM38, RBM39, RBM4, RBM42, RBM43, RBM45, RBM47, RBM48, RBM4B, RBM5, RBM6, RBM7, RBM8A, RBMS1, RBMS2, RBMS3, RBMX,
RBMX2, RBMXL1, RBP2, RBP3, RBPJ, RBPMS, RBSN, RBX1, RC3H1, RC3H2, RCAN1, RCAN2, RCAN3, RCBTB1, RCBTB2, RCC1, RCC1L, RCC2, RCE1, RCHY1, RCL1, RCN1, RCN2, RCN3, RCOR1,
RCOR3, RCSD1, RD3L, RDH10, RDH13, RDH14, RDH5, RDM1, RDX, REC8, RECQL, RECQL4, RECQL5, REDIC1, REEP1, REEP2, REEP3, REEP4, REEP5, REEP6, REG3A, REG4, REL, RELA, RELB,
RELCH, RELL1, RELL2, RELT, REM1, REM2, REPIN1, REPS1, RER1, RERE, RESF1, RETREG2, RETREG3, RETSAT, REV1, REV3L, REX1BD, REXO1, REXO2, REXO4, REXO5, RFC1, RFC2, RFC3, RFC5,
RFESD, RFFL, RFK, RFNG, RFPL3S, RFPL4B, RFT1, RFTN1, RFWD3, RFX1, RFX2, RFX3, RFX5, RFX8, RFXANK, RFXAP, RGCC, RGL1, RGL2, RGL4, RGMA, RGMB, RGS1, RGS10, RGS12,
RGS14, RGS16, RGS17, RGS18, RGS20, RGS22, RGS3, RGS5, RGS6, RGS7, RGS9, RGS9BP, RGSL1, RHAG, RHBDD1, RHBDD2, RHBDD3, RHBDF1, RHBDF2, RHBDL1, RHBDL2, RHBDL3, RHCE, RHD, RHEB,
RHEBL1, RHEX, RHNO1, RHOA, RHOB, RHOBTB1, RHOBTB2, RHOBTB3, RHOC, RHOF, RHOG, RHOH, RHOJ, RHOQ, RHOT1, RHOT2, RHPN1, RIBC1, RIBC2, RIC1, RIC8A, RIC8B, RICTOR, RIDA, RIF1,
RILP, RILPL2, RIMBP2, RIMKLB, RIMOC1, RIMS2, RIMS3, RIN1, RIN2, RIN3, RING1, RINL, RINT1, RIOK1, RIOK2, RIOK3, RIOX1, RIOX2, RIPK1, RIPK2, RIPOR1, RIPOR2, RIPOR3, RIT1, RITA1,
RLF, RLIG1, RLIM, RMC1, RMDN1, RMDN2, RMDN3, RMI1, RMI2, RMND1, RMND5B, RMP64, RNASE12, RNASE2, RNASE3, RNASE4, RNASE6, RNASEH1, RNASEH2A, RNASEH2C, RNASEK, RNASEK-C17orf49, RNASEL, RNASET2, RND1,
RND2, RND3, RNF10, RNF103, RNF11, RNF111, RNF113A, RNF114, RNF115, RNF121, RNF122, RNF123, RNF126, RNF13, RNF130, RNF135, RNF138, RNF139, RNF14, RNF141, RNF145, RNF149, RNF150, RNF151, RNF152,
RNF157, RNF166, RNF167, RNF168, RNF169, RNF170, RNF181, RNF182, RNF185, RNF187, RNF19A, RNF19B, RNF2, RNF20, RNF207, RNF212, RNF213, RNF214, RNF215, RNF216, RNF217, RNF220, RNF222, RNF223, RNF224,
RNF225, RNF227, RNF25, RNF26, RNF31, RNF32, RNF34, RNF38, RNF39, RNF4, RNF40, RNF41, RNF43, RNF44, RNF6, RNF7, RNFT2, RNGTT, RNH1, RNMT, RNPC3, RNPEP, RNPEPL1, RO60, ROBO2,
ROBO3, ROCK1, ROCK2, ROGDI, ROM1, ROMO1, ROPN1L, ROR1, ROR2, RORA, RORB, RORC, RP1, RP2, RPA1, RPA3, RPAIN, RPAP1, RPAP2, RPAP3, RPE, RPF2, RPGR, RPGRIP1, RPGRIP1L,
RPH3A, RPH3AL, RPIA, RPL10, RPL10A, RPL11, RPL12, RPL13, RPL13A, RPL14, RPL15, RPL17, RPL17-C18orf32, RPL18, RPL18A, RPL19, RPL21, RPL22, RPL22L1, RPL23, RPL23A, RPL24, RPL26, RPL26L1, RPL27,
RPL27A, RPL28, RPL29, RPL3, RPL30, RPL31, RPL32, RPL34, RPL35, RPL35A, RPL36, RPL36A, RPL36A-HNRNPH2, RPL36AL, RPL37, RPL37A, RPL38, RPL39, RPL39L, RPL4, RPL41, RPL5, RPL6, RPL7, RPL7A,
RPL7L1, RPL8, RPL9, RPLP0, RPLP1, RPLP2, RPN1, RPN2, RPP14, RPP21, RPP25L, RPP30, RPP38, RPP40, RPRD1A, RPRD1B, RPRD2, RPRM, RPS10, RPS10-NUDT3, RPS11, RPS12, RPS13, RPS14, RPS15,
RPS15A, RPS16, RPS17, RPS18, RPS19, RPS2, RPS20, RPS21, RPS24, RPS25, RPS26, RPS27, RPS27A, RPS27L, RPS28, RPS29, RPS3, RPS3A, RPS4X, RPS4Y1, RPS5, RPS6, RPS6KA1, RPS6KA2, RPS6KA3,
RPS6KA5, RPS6KB1, RPS6KB2, RPS6KC1, RPS6KL1, RPS7, RPS8, RPS9, RPSA, RPTN, RPTOR, RPUSD2, RPUSD3, RRAD, RRAGA, RRAGB, RRAGC, RRAGD, RRAS, RRAS2, RRBP1, RREB1, RRM1, RRM2, RRM2B,
RRN3, RRP1, RRP12, RRP15, RRP1B, RRP8, RRP9, RRS1, RSAD1, RSAD2, RSBN1, RSBN1L, RSF1, RSKR, RSL1D1, RSL24D1, RSPH1, RSPH14, RSPH3, RSPH4A, RSPH6A, RSPO2, RSPRY1, RSRC1, RSRC2,
RSRP1, RSU1, RTBDN, RTCA, RTCB, RTEL1, RTEL1-TNFRSF6B, RTF1, RTF2, RTKN, RTKN2, RTL9, RTN1, RTN3, RTN4, RTN4R, RTP4, RTRAF, RTTN, RUBCN, RUBCNL, RUFY1, RUFY2, RUFY3, RUFY4,
RUMY1, RUNDC1, RUNX1, RUNX1T1, RUNX2, RUNX3, RUSC1, RUSC2, RUSF1, RUVBL1, RUVBL2, RWDD1, RWDD2A, RWDD3, RWDD4, RXFP1, RXRA, RXRB, RXYLT1, RYBP, RYR1, RYR2, RYR3, S100A1, S100A10,
S100A11, S100A12, S100A13, S100A14, S100A2, S100A4, S100A5, S100A6, S100B, S100PBP, S100Z, S1PR1, SAA1, SAA4, SAAL1, SAC3D1, SACK1A, SACK1B, SACK1D, SACK1E, SACK1F, SACK1G, SACK1H, SACM1L, SACS,
SAE1, SAFB, SAFB2, SAG, SAMD10, SAMD11, SAMD13, SAMD14, SAMD15, SAMD3, SAMD4A, SAMD4B, SAMD5, SAMD8, SAMHD1, SAMM50, SAMSN1, SAMTOR, SANBR, SAP130, SAP18, SAP30, SAP30BP, SAP30L, SAPCD1,
SAR1A, SAR1B, SARAF, SARM1, SARNP, SARS1, SARS2, SART1, SART3, SASH1, SASS6, SAT1, SAT2, SATB1, SATB2, SAV1, SAXO1, SAXO2, SAXO4, SAXO5, SAXO6, SBF1, SBF2, SBK3, SBNO1,
SBNO2, SBSPON, SC5D, SCAF1, SCAF11, SCAF8, SCAI, SCAMP1, SCAMP2, SCAMP3, SCAMP4, SCAMP5, SCAND1, SCAND3, SCAP, SCARA5, SCARB1, SCARB2, SCARF1, SCCPDH, SCD5, SCFD1, SCFD2, SCG3, SCG5,
SCGB2B2, SCIMP, SCIN, SCLT1, SCLY, SCMH1, SCML2, SCML4, SCN1B, SCN3B, SCN4A, SCN4B, SCN8A, SCN9A, SCNM1, SCNN1A, SCNN1B, SCNN1D, SCNN1G, SCO1, SCO2, SCOC, SCP2, SCPEP1, SCRIB,
SCRN2, SCRN3, SCRT1, SCTR, SCUBE1, SCX, SCYL1, SCYL2, SCYL3, SDAD1, SDC1, SDC3, SDC4, SDCBP, SDCBP2, SDCCAG8, SDE2, SDF2, SDF2L1, SDF4, SDHA, SDHAF1, SDHAF2, SDHAF3, SDHAF4,
SDHB, SDHC, SDHD, SDK1, SDK2, SDR16C5, SDR39U1, SDSL, SEC11A, SEC13, SEC14L1, SEC14L2, SEC14L4, SEC16A, SEC16B, SEC22A, SEC22B, SEC22C, SEC23A, SEC23B, SEC23IP, SEC24A, SEC24C, SEC24D, SEC31A,
SEC31B, SEC61A1, SEC61A2, SEC61B, SEC61G, SEC62, SEC63, SECISBP2, SECISBP2L, SECTM1, SEH1L, SEL1L, SEL1L2, SEL1L3, SELE, SELENBP1, SELENOF, SELENOH, SELENOI, SELENOK, SELENOM, SELENON, SELENOO, SELENOP, SELENOS,
SELENOV, SELENOW, SELPLG, SEMA3A, SEMA3B, SEMA3C, SEMA3D, SEMA3F, SEMA4A, SEMA4B, SEMA4C, SEMA4D, SEMA4G, SEMA5A, SEMA5B, SEMA6A, SEMA6B, SEMA6C, SENP1, SENP2, SENP3, SENP3-EIF4A1, SENP5, SENP6, SENP7,
SENP8, SEPSECS, SEPTIN1, SEPTIN10, SEPTIN11, SEPTIN2, SEPTIN4, SEPTIN5, SEPTIN7, SEPTIN9, SERAC1, SERBP1, SERF2, SERGEF, SERINC1, SERINC2, SERINC3, SERINC4, SERINC5, SERP1, SERPINA1, SERPINA4, SERPINA5, SERPINA9, SERPINB1,
SERPINB2, SERPINB6, SERPINB8, SERPINE1, SERPINE2, SERPINE3, SERPINF1, SERPING1, SERPINH1, SERPINI1, SERTAD1, SERTAD2, SERTAD3, SESN1, SESN3, SESTD1, SET, SETBP1, SETD1A, SETD1B, SETD2, SETD3, SETD4, SETD5, SETD6,
SETD7, SETD9, SETDB2, SETMAR, SETX, SEZ6, SF1, SF3A1, SF3A2, SF3A3, SF3B1, SF3B2, SF3B3, SF3B4, SF3B5, SF3B6, SFI1, SFMBT1, SFMBT2, SFPQ, SFR1, SFRP2, SFRP5, SFSWAP, SFT2D1,
SFT2D2, SFT2D3, SFTA2, SFTPB, SFTPC, SFXN1, SFXN2, SFXN4, SFXN5, SGCA, SGCD, SGCE, SGCZ, SGF29, SGIP1, SGK1, SGK3, SGMS1, SGMS2, SGO1, SGO2, SGPL1, SGPP1, SGPP2, SGSH,
SGSM1, SGSM2, SGSM3, SGTA, SH2B1, SH2B3, SH2D2A, SH2D3A, SH2D3C, SH2D4A, SH2D5, SH2D6, SH2D7, SH3BGRL, SH3BGRL3, SH3BP1, SH3BP2, SH3BP4, SH3BP5, SH3BP5L, SH3GL1, SH3GLB1, SH3GLB2, SH3PXD2B, SH3RF1,
SH3RF2, SH3TC1, SHANK1, SHANK2, SHANK3, SHARPIN, SHBG, SHC1, SHC2, SHC4, SHD, SHFL, SHH, SHISA5, SHISA7, SHISAL2B, SHKBP1, SHLD1, SHLD2, SHLD3, SHMT1, SHMT2, SHOC1, SHOC2, SHOX,
SHPK, SHPRH, SHQ1, SHROOM1, SHROOM3, SHTN1, SI, SIAE, SIAH1, SIAH2, SIDT1, SIDT2, SIGIRR, SIGLEC12, SIGLEC15, SIGLEC6, SIGLEC9, SIGLECL1, SIK2, SIK3, SIKE1, SIL1, SIN3A, SIN3B, SINHCAF,
SIPA1, SIPA1L1, SIPA1L2, SIPA1L3, SIRAL2, SIRPA, SIRPB1, SIRPB2, SIRPG, SIRT1, SIRT2, SIRT3, SIRT6, SIRT7, SIVA1, SIX1, SIX4, SIX5, SKA1, SKA2, SKA3, SKAP1, SKAP2, SKI, SKIC2,
SKIC3, SKIC8, SKIDA1, SKIL, SKP1, SKP2, SLA, SLA2, SLAIN1, SLAMF1, SLAMF8, SLBP, SLC10A4, SLC10A7, SLC11A1, SLC11A2, SLC12A1, SLC12A3, SLC12A4, SLC12A5, SLC12A6, SLC12A7, SLC12A8, SLC12A9, SLC13A3
